friedreich ataxia
Homo sapiens, Harmonizome dataset DISEASES Text-mining Gene-Disease Association Evidence Scores

Xref MGI. (Human Disease Ontology, DOID_12705)

Set type: disease
Association: gene-disease associations from automated text-mining of biomedical literature
Measurement: association by text-mining

Genes (135):
- FXN (frataxin)
- ACO2 (aconitase 2)
- ISCU (iron-sulfur cluster assembly enzyme)
- TTPA (alpha tocopherol transfer protein)
- CFAP410 (cilia and flagella associated protein 410)
- GPAA1 (glycosylphosphatidylinositol anchor attachment 1)
- SACS (sacsin molecular chaperone)
- ATXN3 (ataxin 3)
- PIP5K1B (phosphatidylinositol-4-phosphate 5-kinase type 1 beta)
- NFS1 (NFS1 cysteine desulfurase)
- APTX (aprataxin)
- FTMT (ferritin mitochondrial)
- TWNK (twinkle mtDNA helicase)
- FTH1 (ferritin heavy chain 1)
- FTL (ferritin light chain)
- HSCB (HscB mitochondrial iron-sulfur cluster cochaperone)
- SETX (senataxin)
- SLC25A28 (solute carrier family 25 member 28)
- ABCB7 (ATP binding cassette subfamily B member 7)
- IREB2 (iron responsive element binding protein 2)
- FECH (ferrochelatase)
- SPTBN2 (spectrin beta, non-erythrocytic 2)
- BCS1L (BCS1 ubiquinol-cytochrome c reductase complex chaperone)
- MIPEP (mitochondrial intermediate peptidase)
- PANK2 (pantothenate kinase 2)
- ATCAY (ATCAY kinesin light chain interacting caytaxin)
- GLRX5 (glutaredoxin 5)
- HDAC9 (histone deacetylase 9)
- PDYN (prodynorphin)
- SFXN1 (sideroflexin 1)
- PMPCB (peptidase, mitochondrial processing subunit beta)
- CS (citrate synthase)
- ACO1 (aconitase 1)
- MSH3 (mutS homolog 3)
- AFF2 (ALF transcription elongation factor 2)
- POLG (DNA polymerase gamma, catalytic subunit)
- PRKACG (protein kinase cAMP-activated catalytic subunit gamma)
- HDAC3 (histone deacetylase 3)
- CRIPT (CXXC repeat containing interactor of PDZ3 domain)
- TFR2 (transferrin receptor 2)
- HEPH (hephaestin)
- EXOC6 (exocyst complex component 6)
- SLC40A1 (solute carrier family 40 member 1)
- KLHL1 (kelch like family member 1)
- TIMM44 (translocase of inner mitochondrial membrane 44)
- SLC11A2 (solute carrier family 11 member 2)
- SYNE1 (spectrin repeat containing nuclear envelope protein 1)
- TFRC (transferrin receptor)
- TF (transferrin)
- FMR1 (fragile X messenger ribonucleoprotein 1)
- MTCP1 (mature T cell proliferation 1)
- CDSN (corneodesmosin)
- COQ8A (coenzyme Q8A)
- PANK1 (pantothenate kinase 1)
- OPA3 (outer mitochondrial membrane lipid metabolism regulator OPA3)
- HFE (homeostatic iron regulator)
- MTHFD2 (methylenetetrahydrofolate dehydrogenase (NADP+ dependent) 2, methenyltetrahydrofolate cyclohydrolase)
- OGDH (oxoglutarate dehydrogenase)
- SOD2 (superoxide dismutase 2)
- NDUFA1 (NADH:ubiquinone oxidoreductase subunit A1)
- GPX1 (glutathione peroxidase 1)
- NPTX2 (neuronal pentraxin 2)
- CP (ceruloplasmin)
- KCNC3 (potassium voltage-gated channel subfamily C member 3)
- MT4 (metallothionein 4)
- GPX5 (glutathione peroxidase 5)
- GPX4 (glutathione peroxidase 4)
- SLC25A37 (solute carrier family 25 member 37)
- FGF13 (fibroblast growth factor 13)
- H3-7 (H3.7 histone (putative))
- SPG7 (SPG7 matrix AAA peptidase subunit, paraplegin)
- H3-3B (H3.3 histone B)
- H3-3A (H3.3 histone A)
- AMPD1 (adenosine monophosphate deaminase 1)
- MFN2 (mitofusin 2)
- PNKP (polynucleotide kinase 3'-phosphatase)
- SCAI (suppressor of cancer cell invasion)
- CPOX (coproporphyrinogen oxidase)
- HELT (helt bHLH transcription factor)
- SIL1 (SIL1 nucleotide exchange factor)
- MDH1 (malate dehydrogenase 1)
- DARS2 (aspartyl-tRNA synthetase 2, mitochondrial)
- MSH2 (mutS homolog 2)
- CLPP (caseinolytic mitochondrial matrix peptidase proteolytic subunit)
- TIMM8A (translocase of inner mitochondrial membrane 8A)
- PMS2 (PMS1 homolog 2, mismatch repair system component)
- SLC39A14 (solute carrier family 39 member 14)
- CTCF (CCCTC-binding factor)
- HMOX1 (heme oxygenase 1)
- POLG2 (DNA polymerase gamma 2, accessory subunit)
- ZFYVE26 (zinc finger FYVE-type containing 26)
- JPH3 (junctophilin 3)
- DLST (dihydrolipoamide S-succinyltransferase)
- FEN1 (flap structure-specific endonuclease 1)
- AGK (acylglycerol kinase)
- FA2H (fatty acid 2-hydroxylase)
- PPAT (phosphoribosyl pyrophosphate amidotransferase)
- FOXH1 (forkhead box H1)
- CNBP (CCHC-type zinc finger nucleic acid binding protein)
- MED1 (mediator complex subunit 1)
- ATP5F1B (ATP synthase F1 subunit beta)
- SIRT3 (sirtuin 3)
- GAD2 (glutamate decarboxylase 2)
- SLC25A19 (solute carrier family 25 member 19)
- HTT (huntingtin)
- INS (insulin)
- HJV (hemojuvelin BMP co-receptor)
- MSH6 (mutS homolog 6)
- CKM (creatine kinase, M-type)
- HMGCL (3-hydroxy-3-methylglutaryl-CoA lyase)
- SERPINA3 (serpin family A member 3)
- MDH2 (malate dehydrogenase 2)
- MRE11 (MRE11 double strand break repair nuclease)
- AFP (alpha fetoprotein)
- TST (thiosulfate sulfurtransferase)
- PLEKHG4 (pleckstrin homology and RhoGEF domain containing G4)
- PRDX5 (peroxiredoxin 5)
- DLD (dihydrolipoamide dehydrogenase)
- COX4I1 (cytochrome c oxidase subunit 4I1)
- DNM1 (dynamin 1)
- ATL1 (atlastin GTPase 1)
- CLN6 (CLN6 transmembrane ER protein)
- SPG11 (SPG11 vesicle trafficking associated, spatacsin)
- NRF1 (nuclear respiratory factor 1)
- C9orf72 (C9orf72-SMCR8 complex subunit)
- SIX4 (SIX homeobox 4)
- FDX1 (ferredoxin 1)
- TJP2 (tight junction protein 2)
- MFN1 (mitofusin 1)
- EGR3 (early growth response 3)
- SLC17A6 (solute carrier family 17 member 6)
- HLCS (holocarboxylase synthetase)
- KLF4 (KLF transcription factor 4)
- ASNS (asparagine synthetase (glutamine-hydrolyzing))
- PPARG (peroxisome proliferator activated receptor gamma)
